ZNF585B (zinc finger protein 585B)
Homo sapiens, ChEA3 tissue library, breast

Content: genes co-expressed with the factor in samples of this tissue

Co-expressed genes (300):
BORCS8, MROH7, HLA-V, KCNJ6, SEPTIN7P2, TARM1, ADGRF2P, KRT26, LSAMP, GRM2, SLC5A12, GABRA2, AC073065.3, CFAP70, MYLK3, PARP11, RNFT2, PIPSL, PPIAL4G, CSTPP1, GPC2, IFT81, TNR, CSMD1, NANOGNBP2,
RP11-814E24.1, GAD2, FAM9A, TMEM78, GABRB3, OR11A1, CCT6B, CCDC13, WNT2B, TCAF2, C4orf17, CTD-3145H4.1, NEFMP1, SCLY, KCNJ15, AC093166.3, RBMS3, RP11-304C12.4, LST1, POU2AF1, CDH8, GRAMD4P3, RPLP0P2, SLC35G5, KCNMB1,
RP11-478B9.2, BCORP1, ZNF19, ATP10B, AC156455.2, DYNAP, TOGARAM2, AC008565.1, AC079248.1, CCDC169, AC004813.1, LARP1BP1, FAM228B, OR7E106P, PCBD2, BTBD19, CFAP92, CIR1P2, IQCF3, AC109486.1, PCDHA4, KCTD19, RP11-629F19.1, CFAP69, ONECUT3,
CRYBB2P1, HTN1, DNAI4, ZKSCAN3, PDP2, FLRT2, SHISA9, CLEC2B, PCDH15, RP11-241F15.7, GALR1, AC007040.11, ADAM32, PLCXD3, LECT2, RP11-361M4.1, OPRM1, DCAF8L2, KARS1P3, CECR2, RP3-437C15.2, GABRR3, RP1-274L7.4, CCDC144A, TEX35,
WDR87, RP11-345K9.3, KCNV1, CR848007.2, AL136097.1, SRD5A1, XKR4, CDKL5, DNAAF4, RP11-44F14.1, HLA-DQA1, KLRD1, NDUFA9, SCN3B, GDNF, RP11-29O13.1, METTL21A, MTRFR, CA5A, FBXO40, CLN5, EPPIN, FGF13, AP002962.1, TPM4P1,
KRTAP4-16, NAV3, DNAJA1P5, OR7E94P, RP11-38O23.4, RP5-1000K24.2, ZNF493, STK33, ATP5F1AP10, CRACR2A, CASP10, FGGY, AC017081.1, AC017081.3, RP11-419M24.2, INTU, ZNF519, LCLAT1, INO80C, CCDC180, MECOM, TMEM212, OPHN1, COL28A1, AL023806.1,
RP11-455G16.1, ZNF670-ZNF695, C4orf36, CCDC122, CTNNA2, AGBL4, EYS, ABCC9, MCF2L2, ODF2L, SPTLC3, FCGR1BP, RPS6KA5, GLIPR1L2, C1QTNF9, ATP6AP1L, TBC1D32, FCRL5, HERC2P8, ANKRD36BP2, HHLA1, FBXO15, EFCAB5, TPH2, HHLA2,
ALG11, SULT1B1, DNASE1L3, KLHL33, WTIP, ZNF471, RP11-74M13.4, KIR3DX1, DNAL1, RP11-651K21.1, SLFN12L, HERC2P5, CYB5R5, NANOGNBP1, PDE12, OR4A50P, ADAMTSL3, EFHC1, PARP15, HAUS6P2, NOPCHAP1, ACBD7, GSG1, TCTN1, RP11-15G8.1,
CYP3A5, TFPI, NPFFR1, CACNB4, ACKR2, PPP5D1P, ZNF383, RP11-339B9.1, NXPE3, ASB3, AF111168.1, CYP46A1, NUPR1, ANKRD20A19P, MMS22L, C4BPB, CCDC30, ATXN3, PGM5P2, SPATA6L, ZNF793, TMC2, CABP1, ZNF445, AC083899.1,
ACSM2A, PUS7L, TRMT9B, WDPCP, PGBD2, CYB5R4, MTO1, YAF2, RP11-484L7.2, ZSCAN30, ADGRG4, FAM153B, RP11-617J18.1, RP11-153M7.3, POTEG, SLC14A2, SPINK9, FRK, SLC9A4, UNC80, ABRAXAS1, ZNF891, TMEM236, RP11-674I16.2, GADL1,
MGAT4C, OLA1P3, RP11-169L17.3, DCDC1, RP11-613G13.1, TMEM192, ZNF285, ZFP82, IZUMO1, IGFL4, SLC12A5, CMSS1, ANKRD20A3P, ORC4, PLEKHA5, ZNF506, LGALS14, HOXB13, CCDC125, COL19A1, KANSL1L, GPR137C, MAB21L3, SMAD2, ABCA9,
PAX1, ZNF562, FBXO48, EFCAB6, MAS1, APOL4, CTD-2311M21.2, AGBL3, ZNF773, LRTM3, KPNA5, GNRHR2, ACOT11, ASTN2, SAG, ARL10, LRRC57, XKR9, CHST6, TTC34, GOLGA6L2, HTN3, PPIP5K2, RP11-307A17.2, UNC13C
